Dendroaspis angusticeps: curated Gene Ontology annotations
Source: UniProt-GOA
Evidence codes: EXP inferred from experiment; IDA direct assay

extracellular region (cellular component, GO:0005576)
- P60234 (Muscarinic m1-toxin2): located in, EXP PMID:10665800
- P28374 (Natriuretic peptide DNP): located in, EXP PMID:1352773
- Q8QGR0 (Muscarinic toxin 7): located in, EXP PMID:8410188
- P81031 (Muscarinic toxin 3): located in, EXP PMID:7925952; located in, EXP PMID:24793485
- P0C1Z0 (Fasciculin-2): located in, EXP PMID:4123919
- Q7LZE3 (Kunitz-type serine protease inhibitor long epsilon-dendrotoxin His55): located in, EXP PMID:11711127
- Q9PS08 (Dendrotoxin A): located in, EXP PMID:1304870
- P0C1Y9 (Fasciculin-1): located in, EXP PMID:6530667
- Q7LZS8 (Kunitz-type serine protease inhibitor long epsilon-dendrotoxin Arg55): located in, EXP PMID:11711127
- P18329 (Toxin C13S1C1): located in, EXP PMID:7397227
- Q9PSN1 (Muscarinic toxin 4): located in, EXP PMID:8585087
- P01409 (Synergistic-type venom protein C9S3, chain 2): located in, EXP PMID:511106
- C0HJT4 (Toxin Tx7335): located in, EXP PMID:27044983
- P18328 (Muscarinic toxin 2): located in, EXP PMID:1862525
- A0A1Z0YU59 (Mambaquaretin-1): located in, EXP PMID:28630289
- P25684 (Toxin C10S2C2): located in, EXP PMID:7397227
- P85092 (Toxin AdTx1): located in, EXP PMID:20015090
- P01411 (Synergistic-type venom protein C8S2, chain 2): located in, EXP PMID:511106
- P01408 (Synergistic-type venom protein C9S3, chain 1): located in, EXP PMID:511106
- P81946 (Angustatin): located in, IDA PMID:25447773
- P01404 (H-toxin TA2): located in, EXP PMID:4203470; located in, EXP PMID:25447773
- P60237 (Muscarinic toxin 2): located in, EXP PMID:10531397
- P60235 (Muscarinic m1-toxin3): located in, EXP PMID:10665800
- P81030 (Muscarinic toxin 1): located in, EXP PMID:8154745; located in, EXP PMID:7570626
- Q9PS09 (Dendrotoxin B): located in, EXP PMID:1304870
- P60236 (Muscarinic m1-toxin4): located in, EXP PMID:10665800
- P86419 (Rho-elapitoxin-Da1b): located in, EXP PMID:20659106
- P01410 (Synergistic-type venom protein C8S2, chain 1): located in, EXP PMID:511106

venom-mediated suppression of platelet aggregation (biological process, GO:0044477)
- P81946: involved in, IDA PMID:25447773

receptor antagonist activity (molecular function, GO:0048019)
- Q8QGR0: enables, IDA PMID:11562434

toxin activity (molecular function, GO:0090729)
- P81946: enables, IDA PMID:25447773
